# MAN1B1

Organism: Homo sapiens
Source: Harmonizome dataset Pathway Commons Protein-Protein Interactions
Set type: interacting protein
Association: protein-protein associations from low-throughput or high-throughput protein-protein interaction data
Measurement: association by data aggregation

mannosidase, alpha, class 1B, member 1. This gene encodes an enzyme belonging to the glycosyl hydrolase 47 family. This enzyme functions in N-glycan biosynthesis, and is a class I alpha-1,2-mannosidase that specifically converts Man9GlcNAc to Man8GlcNAc isomer B. It is required for N-glycan trimming to Man5-6GlcNAc2 in the endoplasmic-reticulum-associated degradation pathway. Mutations in this gene cause autosomal-recessive intellectual disability. Alternative splicing results in multiple transcript variants. A related pseudogene has been identified on chromosome 11. [provided by RefSeq, Dec 2011] (NCBI Entrez Gene Database, 11253)

Genes (84):
- TFG (trafficking from ER to golgi regulator)
- CCT5 (chaperonin containing TCP1 subunit 5)
- HSPA4 (heat shock protein family A (Hsp70) member 4)
- CYB5R4 (cytochrome b5 reductase 4)
- HNRNPF (heterogeneous nuclear ribonucleoprotein F)
- EEF1A2 (eukaryotic translation elongation factor 1 alpha 2)
- VPS54 (VPS54 subunit of GARP complex)
- FUS (FUS DNA/RNA binding protein)
- TIMM50 (translocase of inner mitochondrial membrane 50)
- PRDX2 (peroxiredoxin 2)
- AIFM1 (apoptosis inducing factor mitochondria associated 1)
- SFPQ (splicing factor proline and glutamine rich)
- DDX3X (DEAD-box helicase 3 X-linked)
- DNAJA2 (DnaJ heat shock protein family (Hsp40) member A2)
- SNRPA (small nuclear ribonucleoprotein polypeptide A)
- SEC31A (SEC31 homolog A, COPII component)
- EEF1A1 (eukaryotic translation elongation factor 1 alpha 1)
- UBC (ubiquitin C)
- DDX3Y (DEAD-box helicase 3 Y-linked)
- HNRNPH1 (heterogeneous nuclear ribonucleoprotein H1)
- CCT3 (chaperonin containing TCP1 subunit 3)
- PSMD12 (proteasome 26S subunit, non-ATPase 12)
- ACLY (ATP citrate lyase)
- MYH9 (myosin heavy chain 9)
- PSPC1 (paraspeckle component 1)
- MATR3 (matrin 3)
- DDX39B (DExD-box helicase 39B)
- SERPINA12 (serpin family A member 12)
- DNAJA1 (DnaJ heat shock protein family (Hsp40) member A1)
- MACC1 (MET transcriptional regulator MACC1)
- TUBA1C (tubulin alpha 1c)
- VCP (valosin containing protein)
- TCP1 (t-complex 1)
- DDX17 (DEAD-box helicase 17)
- HAX1 (HCLS1 associated protein X-1)
- RUVBL1 (RuvB like AAA ATPase 1)
- TUBA1A (tubulin alpha 1a)
- HSP90B1 (heat shock protein 90 beta family member 1)
- PSIP1 (PC4 and SRSF1 interacting protein 1)
- DARS2 (aspartyl-tRNA synthetase 2, mitochondrial)
- HNRNPH2 (heterogeneous nuclear ribonucleoprotein H2)
- C10orf90 (chromosome 10 open reading frame 90)
- TSLIG3B (tRNA splicing ligase complex subunit 3B)
- MCM2 (minichromosome maintenance complex component 2)
- SEC24C (SEC24 homolog C, COPII component)
- CLPX (caseinolytic mitochondrial matrix peptidase chaperone subunit X)
- DDX4 (DEAD-box helicase 4)
- TUBB (tubulin beta class I)
- NRF1 (nuclear respiratory factor 1)
- HSP90AA1 (heat shock protein 90 alpha family class A member 1)
- YWHAE (tyrosine 3-monooxygenase/tryptophan 5-monooxygenase activation protein epsilon)
- DDX5 (DEAD-box helicase 5)
- TRIM28 (tripartite motif containing 28)
- FASN (fatty acid synthase)
- EEF1A1P5 (eukaryotic translation elongation factor 1 alpha 1 pseudogene 5)
- COPB1 (coat protein complex I subunit beta 1)
- SPATA7 (spermatogenesis associated 7)
- SARNP (SAP domain containing ribonucleoprotein)
- DNAJB11 (DnaJ heat shock protein family (Hsp40) member B11)
- TUBB2A (tubulin beta 2A class IIa)
- ROCK2 (Rho associated coiled-coil containing protein kinase 2)
- RUVBL2 (RuvB like AAA ATPase 2)
- POLR2B (RNA polymerase II subunit B)
- PCMT1 (protein-L-isoaspartate (D-aspartate) O-methyltransferase)
- PRDX1 (peroxiredoxin 1)
- RPSA (ribosomal protein SA)
- GTF2I (general transcription factor IIi)
- USP9X (ubiquitin specific peptidase 9 X-linked)
- POLR2A (RNA polymerase II subunit A)
- TUBB4B (tubulin beta 4B class IVb)
- HSP90AB1 (heat shock protein 90 alpha family class B member 1)
- SPAG17 (sperm associated antigen 17)
- HNRNPUL1 (heterogeneous nuclear ribonucleoprotein U like 1)
- CCT4 (chaperonin containing TCP1 subunit 4)
- CUL5 (cullin 5)
- TUBB6 (tubulin beta 6 class V)
- HBD (hemoglobin subunit delta)
- PRDX4 (peroxiredoxin 4)
- OCIAD2 (OCIA domain containing 2)
- HSPD1 (heat shock protein family D (Hsp60) member 1)
- DNM2 (dynamin 2)
- KIF5B (kinesin family member 5B)
- AHCY (adenosylhomocysteinase)
- DNAJA3 (DnaJ heat shock protein family (Hsp40) member A3)

Link: http://www.ncbi.nlm.nih.gov/gene/11253
